Organism: Danio rerio
Source: FishEnrichr library Phenotype GeneRIF Predicted zscore
Set type: genes predicted for the term from their co-expression with genes already linked to it

Genes (89):
tpm3 net1 dpt id1 socs3a mvp jdp2b tgfb3 rock2a notch3 mmp2 itgb1a gas6 qkia mmp14b mmp15a cdon hspa12b myh10 frem1b lamb1a sdc2 amotl2a hmcn2 foxc1b
ajuba dusp6 col4a6 zeb1b ednraa fzd2 cemip2 cav1 hapln1a ccdc80 epha4a cnn2 mmp14a smad1 fgfr2 fn1a kank2 add3a wls lama1 ltbp3 sox9a znf503 dcbld2 creb3l2
zeb2a col18a1a igf2bp1 meis1b acvrl1 jam3b gli2a lfng flncb plod1a foxc1a boc zbtb16a angptl2b ephb4b mmp15b krt8 gpc4 ackr3b vclb msna kdm6ba gata5 fn1b fbn3
yap1 col1a1b smo spry4 wnt5b ptch2 adgra2 ybx1 lrp5 mdka notch1b e2f1 gli2b lama5

Set: endodermal cell
